MAN1B1
Homo sapiens, miEAA, NPInter mature

microRNAs (13):
hsa-miR-216a-3p, hsa-miR-196a-3p, hsa-miR-22-3p, hsa-miR-1226-3p, hsa-miR-483-3p, hsa-miR-1293, hsa-miR-1266-5p, hsa-miR-363-3p, hsa-miR-876-3p, hsa-miR-599, hsa-miR-3182, hsa-miR-148a-3p, hsa-miR-3165
